Regulation of Centriole Elongation (GO:1903722)
Homo sapiens, Enrichr library GO Biological Process 2026

Set type: genes annotated to a Gene Ontology biological process
Resource: http://www.geneontology.org/

Genes (9):
CEP120, PPP1R35, POC1B, POC5, CPAP, CHMP2A, CCDC15, VPS4B, CEP295
